# SG_4 iModulon

Organism: Synechococcus elongatus PCC 7942
Source: iModulonDB, dataset elprecise300
Method: independent component analysis of an RNA expression compendium
Expression variance explained: 0.18%

Member genes:
- Synpcc7942_0119
- Synpcc7942_0739
- Synpcc7942_1206
- Synpcc7942_1350
- Synpcc7942_1538
- Synpcc7942_1601
- Synpcc7942_1693
- Synpcc7942_B2659
- Synpcc7942_B2628

Category: single_gene
